# MP_ABNORMAL_INNER_CELL_MASS_APOPTOSIS

Organism: Mus musculus
Source: MSigDB 2026.2.Mm, Mammalian Phenotype Ontology

the cells of the blastocyst that develop into the body of the embryo are undergoing programmed cell death

Members (29):
- Ahctf1 (AT hook containing transcription factor 1)
- Cdk7 (cyclin dependent kinase 7)
- Cdx2 (caudal type homeobox 2)
- Chek1 (checkpoint kinase 1)
- Chordc1 (cysteine and histidine rich domain containing 1)
- Cops5 (COP9 signalosome subunit 5)
- Dab2 (disabled 2, mitogen-responsive phosphoprotein)
- Dad1 (defender against cell death 1)
- Dmbt1 (deleted in malignant brain tumors 1)
- Gins1 (GINS complex subunit 1)
- Gins4 (GINS complex subunit 4)
- Hspa5 (heat shock protein family A (Hsp70) member 5)
- Kat8 (K(lysine) acetyltransferase 8)
- Mad2l1 (MAD2 mitotic arrest deficient-like 1)
- Mga (MAX gene associated)
- Nanog (Nanog homeobox)
- Nbn (nibrin)
- Ncapg2 (non-SMC condensin II complex, subunit G2)
- Nle1 (notchless homolog 1)
- Nusap1 (nucleolar and spindle associated protein 1)
- Odc1 (ornithine decarboxylase, structural 1)
- Prpf19 (pre-mRNA processing factor 19)
- Smarca5 (SNF2 related chromatin remodeling ATPase 5)
- Smarcb1 (SWI/SNF related BAF chromatin remodeling complex subunit B1)
- Taf10 (TATA-box binding protein associated factor 10)
- Terf1 (telomeric repeat binding factor 1)
- Uba3 (ubiquitin-like modifier activating enzyme 3)
- Ube2i (ubiquitin-conjugating enzyme E2I)
- Zpr1 (ZPR1 zinc finger)

Exact source: MP:0010380
